Organism: Danio rerio
Source: Gene Ontology annotations
Aspect: biological process
Evidence codes: IBA biological aspect of ancestor; ISS sequence or structural similarity

Genes annotated directly (2):
- fgf1a (fibroblast growth factor 1a): involved in, ISS
- scap (SREBF chaperone): involved in, IBA

GO term: positive regulation of cholesterol biosynthetic process
Any process that activates or increases the frequency, rate or extent of the chemical reactions and pathways resulting in the formation of cholesterol.
Identifier: GO:0045542
Synonyms: positive regulation of cholesterol anabolism; positive regulation of cholesterol biosynthesis; positive regulation of cholesterol formation; positive regulation of cholesterol synthesis; up regulation of cholesterol biosynthetic process; up-regulation of cholesterol biosynthetic process
Parent terms: is a regulation of cholesterol biosynthetic process; is a positive regulation of cholesterol metabolic process; is a positive regulation of sterol biosynthetic process; is a positive regulation of alcohol biosynthetic process
Regulates: positively regulates cholesterol biosynthetic process
